# ZNF16 (zinc finger protein 16)

Organism: Homo sapiens
Source: ChIP-Atlas target genes
Method: ChIP-seq peaks within 1 kb of the transcription start site, averaged over public experiments; at most 1,000 genes are listed

Genes ranked by mean peak score (153):
MKNK2, SYMPK, APC2, RAB3IL1, PLCXD2, SAMD4B, TPM4, KANSL1, DAND5, NFILZ, NUAK2, ZNF792, MGAT3, ZBED1, TMEM161A, DHRSX, IL12RB1, SEZ6L2, ASPHD1, NUP155, NR4A1, GTF2H4, AK1, TRIM45, YIF1B,
HIPK4, MT2A, EML3, PPP1R3F, USHBP1, NANS, C11orf86, XPO1, BTBD8, PLK5, ARL5C, ANKS6, MRPL34, STAT6, ADCK2, PALM, CYB5R3, VAV1, BCL11B, TEX19, ZCWPW2, AZI2, ZNF362, CCAR1, TPGS1,
FBXL18, FUT6, SLC1A5, CASC3, C1orf21, ZNF566, POLR2J3, SOWAHD, CAAP1, SEPTIN6, MFNG, KCNJ2, SLC25A29, STXBP5L, ZNF749, COL6A1, HOXD3, RABGAP1L, CA11, PAXBP1, SEMA6B, ZNF529, FAM174B, LRRC8D, CEACAM16,
SLC15A3, RSPH4A, SIGLEC1, EFCAB13, GSTA4, ADORA2A, WDR74, WASF2, ALG10B, ZNF565, ZNF146, MVB12A, KTN1, BST2, PSMD3, MFAP4, MAGI3, FLRT3, AMOTL2, HOXB13, R3HDM2, EEF1AKMT4-ECE2, EEF1AKMT4, ALG3, ZKSCAN5,
INTS2, ATAD3A, H4C15, H4C14, TRAPPC9, PCSK1, ITGB3BP, EFCAB7, BICDL1, RBCK1, PLCE1, ZNF790, ZNF358, ACTN2, ASGR2, ARSA, SPDYE14, SPDYE10, SMAP2, SPRING1, RNFT2, NUF2, LYPD5, GPSM1, NDUFS7,
ESPN, ZNF383, LGR6, SPACA6, RAB7B, MYO3A, WDR18, UBE2QL1, BTN3A2, ZNF302, RPL37, MLF2, ARFGEF2, TMEM259, ZNF527, ZNF260, BRD7, SIRT2, NFKBIB, RASD2, CCDC187, ZNF829, ZNF568, MFAP3, FAM114A2,
H4C3, ATXN7L2, PAICS
